Transcription factor: ZNF16 (zinc finger protein 16)
Species: Homo sapiens
Database: ChEA3 tissue library, cervix
Content: genes co-expressed with the factor in samples of this tissue

Co-expressed genes (300):
GOSR2, ERVFRD-1, SART3, MED17, ZNF7, KANSL2, URB2, TSSK4, MED9, TOE1, RP5-1041C10.3, EGFLAM, ZSCAN25, ZNF202, FAM149B1, LTO1, SARM1, ZKSCAN5, CHTOP, TOP3A, MTO1, ZNF324B, COG1, POLR1A, NRDE2,
TAMM41, DDX31, POLR3A, VPS33B, MMP24, HARS1, ZNF746, RBM15, PDCD11, DDX56, GABPB1, SRD5A1, ACACA, ZNF79, RP11-75A9.3, TRA2B, SLC22A5, RAD1, TUBB8P1, AL365181.1, PPRC1, GEMIN4, MTOR, DRG2, COG8,
TMCO6, THPO, NLE1, CES3, COA1, HIF1AN, PRR3, KSR1, LINC02693, UBE2V2P3, ANGPTL7, SPRYD4, THOC5, PPIHP1, RP1-261D10.1, HSPA8P19, HSPA8P3, PIP5K1P1, RP11-288K12.1, MTHFD1L, ACOT8, FAM86C2P, TUBG1P, CTPS1, LRRC41,
RP11-63K6.1, EXOSC2, APOL4, ZNF263, ARHGAP11B, POM121L14P, NFX1, LOXL3, TIGD1, ZNF740, DDX24, ZBTB35, SLC30A10, RRP8, MTARC1, LONRF3, MID1, RP11-613C6.4, BMP5, PDE10A, RPTOR, GNL3L, NHS, RP11-829H16.5, ZNF445,
INO80, POLR2J2, ZNF507, PIGHP1, KRT8P39, CARS1, CTD-2522E6.4, TBC1D31, SPECC1, IVD, RP11-172F4.2, CYCSP2, UMPS, RP11-392O18.2, ARFGAP2, OR7E100P, MECR, TPPP, CLN5, RP11-2H8.4, MYO19, B4GALNT2, UTP20, AKR1B15, TRNT1,
SFSWAP, ZNF224, ANAPC1, RBM4, AC002543.2, SLC2A3P4, NUP98, PVR, KCNJ12, KLF4P1, WDR55, RP11-674I16.1, THADA, SPIN3, RP11-139E19.2, EIF2B4, HCN4, FAN1, SF3B3, GADL1, OR13K1P, SLFNL1, ANAPC7, RP11-224O19.4, C22orf39,
SRSF10, TUBB4BP2, ARFIP2, TANC2, RP11-680G24.4, MTMR9, RPS26P52, WASH5P, ZZEF1, APOBEC2, ZNF324, RP11-646I6.3, CTD-2353N24.1, CSRNP2, RP3-363L9.1, FAAH2, ICE1, ME3, RBM28, CCT6A3P, HUWE1, EIF3FP1, RP5-966M1.4, GTF3C4, TYRO3P,
KNOP1P2, KATNAL2, MARS2, AL356585.1, AL356585.2, RP11-474L11.5, PRKDC, COBL, USP54, MDN1, DCAF13P2, MEGF11, ITM2BP1, RPL29P11, GCC1, DNAJB12, WEE1, NDUFAF5, RP11-532F6.2, HNRNPMP1, ZNF641, DDX19A, OTULIN, SDHAP3, MTND1P6,
USP13, NOP16, PDE12, ANKRD18A, PPP1R10, VN2R10P, ZNF35, NDUFS1, LSG1, EXOG, RP11-203I2.2, RP11-453N18.1, TAS2R18P, LBHD1, NSD1, RYKP1, XPO5, SNX19, RP11-603J24.7, PSMD10P1, SYBU, MCTS2, NUDT13, RP11-557J10.3, RP11-823P9.3,
CCDC127, MACROH2A1, CYB5R5, MRM3, RP11-483M24.2, VMP1, RP11-278C7.2, TRIO, CPLANE1, LINC00680, PHYKPL, DNAJC16, MGA, PRMT1P1, TRIM11, SLC10A5, AC004980.7, TVP23CP2, CDK5RAP2, ST7L, ZNF780A, PHLPP2, PRPF3, ERVW-1, OR7E128P,
CRTC3, TMC2, MMS19, PRSS12, OR55B1P, ZNF45, HNRNPA3P11, RP11-5N19.3, RPSAP16, POLL, RP11-337A23.5, ASCC1, MTND1P32, MMAB, ZNF142, TMEM44, NANOGP1, LDHAL6CP, PMM2, LRRC37A4P, RPL12P31, ESYT3, DUXAP9, PABPC4, HUNK,
ATP4A, DNAJB7, RP11-452G18.1, SPG11, TICRR, ARGFXP2, MLH3, ITFG2, C12orf76, PACRGL, RP11-56B16.1, CPSF4, MTRR, RP11-603K19.1, DDX18P1, EMC1, UBR4, RP11-578F21.1, GPR135, VTI1BP4, RP11-956A19.1, ZNF335, RPSAP13, FAM86B1, FAM86DP
